Organism: Mus musculus
Source: Enrichr library MGI Mammalian Phenotype Level 4 2024
Set type: genes associated with a phenotype
Resource: http://www.informatics.jax.org/

Genes (27):
- Cyp19a1 (cytochrome P450, family 19, subfamily a, polypeptide 1)
- Klf10 (Kruppel-like transcription factor 10)
- Jak1 (Janus kinase 1)
- Farp2 (FERM, RhoGEF and pleckstrin domain protein 2)
- Hivep3 (human immunodeficiency virus type I enhancer binding protein 3)
- Ccr2 (C-C motif chemokine receptor 2)
- Lrp5 (low density lipoprotein receptor-related protein 5)
- Agtr2 (angiotensin II receptor, type 2)
- Cav1 (caveolin 1, caveolae protein)
- Ptpn2 (protein tyrosine phosphatase, non-receptor type 2)
- Tmem64 (transmembrane protein 64)
- Igf2 (insulin-like growth factor 2)
- Notch2 (notch 2)
- Socs2 (suppressor of cytokine signaling 2)
- Tshr (thyroid stimulating hormone receptor)
- Src (src proto-oncogene, non-receptor tyrosine kinase)
- Cebpb (CCAAT/enhancer binding protein beta)
- Pax8 (paired box 8)
- Col1a1 (collagen, type I, alpha 1)
- Npr3 (natriuretic peptide receptor 3)
- Naca (nascent polypeptide-associated complex alpha polypeptide)
- Pthlh (parathyroid hormone-like peptide)
- Notch3 (notch 3)
- Sbno2 (strawberry notch 2)
- Atf4 (activating transcription factor 4)
- Npr2 (natriuretic peptide receptor 2)
- Tmem119 (transmembrane protein 119)

Gene list: Abnormal Bone Trabecula Morphology MP:0010867
